Compounds and their targets, Probes & Drugs
Organism: Homo sapiens
Each line gives the genes, then the name.

ADRB3 (modulator) -> rimiterol
ADRB3 (modulator) -> EPANOLOL
ADRB3 (partial agonist; biochemical pActivity 9.5); ADRB1 (antagonist; biochemical pActivity 10.85); ADRB2 (antagonist; biochemical pActivity 11.25) -> iodocyanopindolol
ADRM1 (biochemical pActivity 4.58) -> WAY-662162
ADRM1 (inhibitor; covalent; biochemical pActivity 5.83) -> PD193198
ADSS (inhibitor) -> (Carboxyhydroxyamino)Ethanoic Acid
ADSS (inhibitor) -> (C8-S)-Hydantocidin 5'-Phosphate
ADSS (inhibitor) -> PD059725
ADSS (inhibitor) -> (C8-R)-Hydantocidin 5'-Phosphate
ADSS2 (biochemical pActivity 5.46); ADSS (inhibitor); IMPDH1 (inhibitor) -> HADACIDIN
ADSS2 (biochemical pActivity 6.17); ADSS (inhibitor) -> Hydantocidin-5'-Phosphate
ADTRP (biochemical pActivity 5.07); AIG1 (biochemical pActivity 6.3) -> JJH260
ADTRP (biochemical pActivity 5.89); AIG1 (biochemical pActivity 6.77) -> KC01
AFUA_2G11010 (inhibitor; drug target) -> Olorofim
AFUA_4G13800 (inhibitor; covalent) -> PD193793
AG111 (inhibitor; covalent); GANAB (inhibitor; covalent); AGD31B (inhibitor; covalent) -> PD193235
AGD31B (inhibitor; covalent) -> PD193781
AGD31B (inhibitor; covalent) -> PD193851
AGD31B (inhibitor; covalent) -> PD195115
AGER (antagonist; biochemical pActivity 6.0; drug target) -> azeliragon
AGER (biochemical pActivity 5.0) -> WAY-310572
AGER (biochemical pActivity 5.0) -> WAY-327136
AGER (cellular pActivity 6.83) -> FPS-ZM1
AGO2 (biochemical pActivity 4.82); TMP1 (inhibitor) -> Uridine monophosphate
AGO2 (biochemical pActivity 5.37); PDE4A (biochemical pActivity 5.45) -> sulfaisodimidine
AGPAT2 (biochemical pActivity 7.22; cellular pActivity 7.22) -> PD218523
AGPAT2 (cellular pActivity 8.22) -> PD127876
AGPS (inhibitor; biochemical pActivity 5.73); NNT (inhibitor; biochemical pActivity 5.76) -> GW427984X
AGRA (biochemical pActivity 5.09) -> Citreorosein
AGRA (biochemical pActivity 7.92); AGRC (biochemical pActivity 8.52) -> AIP-II
AGRC (biochemical pActivity 8.49) -> AIP-I
AGR_L_3338 (covalent) -> Oxoadipic acid
AGTR1 -> Angiotensin III, human, mouse
AGTR1 -> (Sar1,Ile4,8)-Angiotensin II
AGTR1 -> PD133155
AGTR1 -> PD133157
AGTR1 -> PD133159
AGTR1 -> PD133161
AGTR1 -> PD133163
AGTR1 -> PD133248
